Gene set: VPS9D1-AS1
Species: Homo sapiens
Database: Enrichr library lncHUB lncRNA Co-Expression
Set type: genes whose expression correlates most with the named gene across public RNA-seq samples
Resource: https://amp.pharm.mssm.edu/lnchub/

Genes (100):
- ALG3 (ALG3 alpha-1,3- mannosyltransferase)
- APRT (adenine phosphoribosyltransferase)
- ATAD3A (ATPase family AAA domain containing 3A)
- BOP1 (BOP1 ribosomal biogenesis factor)
- C1orf159 (chromosome 1 open reading frame 159)
- C8orf82 (chromosome 8 open reading frame 82)
- CAPN15 (calpain 15)
- CARM1 (coactivator associated arginine methyltransferase 1)
- CCDC86 (coiled-coil domain containing 86)
- CPSF1 (cleavage and polyadenylation specific factor 1)
- CTU1 (cytosolic thiouridylase subunit 1)
- DHX34 (DExH-box helicase 34)
- DNAAF5 (dynein axonemal assembly factor 5)
- DPH2 (diphthamide biosynthesis 2)
- E2F4 (E2F transcription factor 4)
- EIF5A (eukaryotic translation initiation factor 5A)
- EMC8 (ER membrane protein complex subunit 8)
- EXOSC4 (exosome component 4)
- FANCA (FA complementation group A)
- FARSA (phenylalanyl-tRNA synthetase subunit alpha)
- FBRSL1 (fibrosin like 1)
- FBXL6 (F-box and leucine rich repeat protein 6)
- GLI4 (GLI family zinc finger 4)
- GTPBP3 (GTP binding protein 3, mitochondrial)
- H2AX (H2A.X variant histone)
- HGH1 (HGH1 cochaperone)
- HMBS (hydroxymethylbilane synthase)
- HMGA1 (high mobility group AT-hook 1)
- HSF1 (heat shock transcription factor 1)
- IMPDH1 (inosine monophosphate dehydrogenase 1)
- INTS5 (integrator complex subunit 5)
- IPO4 (importin 4)
- KLF16 (KLF transcription factor 16)
- LRFN4 (leucine rich repeat and fibronectin type III domain containing 4)
- LYAR (Ly1 antibody reactive)
- MAZ (MYC associated zinc finger protein)
- MEN1 (menin 1)
- MRPL4 (mitochondrial ribosomal protein L4)
- MRPS2 (mitochondrial ribosomal protein S2)
- MTA1 (metastasis associated 1)
- MYBBP1A (MYB binding protein 1a)
- MYC (MYC proto-oncogene, bHLH transcription factor)
- NCBP2AS2 (NCBP2 antisense 2 (head to head))
- NOB1 (NIN1 (RPN12) binding protein 1 homolog)
- NPM3 (nucleophosmin/nucleoplasmin 3)
- NUTF2 (nuclear transport factor 2)
- OTUB1 (OTU deubiquitinase, ubiquitin aldehyde binding 1)
- PA2G4 (proliferation-associated 2G4)
- PCNX3 (pecanex 3)
- PLK1 (polo like kinase 1)
- PPAN-P2RY11 (PPAN-P2RY11 readthrough)
- PPP1R14B (protein phosphatase 1 regulatory inhibitor subunit 14B)
- PRICKLE3 (prickle planar cell polarity protein 3)
- PRR7 (proline rich 7, synaptic)
- PUS1 (pseudouridine synthase 1)
- PYCR3 (pyrroline-5-carboxylate reductase 3)
- RANBP1 (RAN binding protein 1)
- RBM14 (RNA binding motif protein 14)
- RCE1 (Ras converting CAAX endopeptidase 1)
- RECQL4 (RecQ like helicase 4)
- RNF126 (ring finger protein 126)
- RNPS1 (RNA binding protein with serine rich domain 1)
- RPL13 (ribosomal protein L13)
- RPL18A (ribosomal protein L18a)
- RPL29 (ribosomal protein L29)
- RPS15 (ribosomal protein S15)
- RPS2 (ribosomal protein S2)
- RPUSD1 (RNA pseudouridine synthase domain containing 1)
- RRS1 (regulator of ribosome synthesis 1)
- SACK1H (scaffolding CK1 anchoring protein H)
- SAMD10 (sterile alpha motif domain containing 10)
- SCRIB (scribble planar cell polarity protein)
- SLC25A39 (solute carrier family 25 member 39)
- SLC29A2 (solute carrier family 29 member 2)
- SLC39A4 (solute carrier family 39 member 4)
- SLC52A2 (solute carrier family 52 member 2)
- SNRPA (small nuclear ribonucleoprotein polypeptide A)
- SRM (spermidine synthase)
- TEX22 (testis expressed 22)
- TFAP4 (transcription factor AP-4)
- TIGD5 (tigger transposable element derived 5)
- TIMCC (TIM double twin CX3C motif chaperone)
- TMEM201 (transmembrane protein 201)
- TMEM238 (transmembrane protein 238)
- TOMM40 (translocase of outer mitochondrial membrane 40)
- TONSL (tonsoku like, DNA repair protein)
- TOP1MT (DNA topoisomerase I mitochondrial)
- TRAF7 (TNF receptor associated factor 7)
- TRAP1 (TNF receptor associated protein 1)
- TWNK (twinkle mtDNA helicase)
- WDR4 (WDR4 tRNA N7-guanosine methyltransferase non-catalytic subunit)
- YDJC (YdjC chitooligosaccharide deacetylase homolog)
- ZBTB45 (zinc finger and BTB domain containing 45)
- ZC3H3 (zinc finger CCCH-type containing 3)
- ZNF282 (zinc finger protein 282)
- ZNF574 (zinc finger protein 574)
- ZNF598 (zinc finger protein 598, E3 ubiquitin ligase)
- ZNF628 (zinc finger protein 628)
- ZNF777 (zinc finger protein 777)
- ZP3 (zona pellucida glycoprotein 3)
